# Autosomal recessive spastic paraplegia type 61

Organism: Homo sapiens
Source: Orphanet rare diseases and associated genes

Autosomal recessive spastic paraplegia type 61 (SPG61) is a rare, complex form of hereditary spastic paraplegia characterized by an onset in infancy of spastic paraplegia (presenting with the inability to walk unsupported and a scissors gait) associated with a motor and sensory polyneuropathy with loss of terminal digits and acropathy. SPG61 is due to a mutation in the ARL6IP1 gene (16p12-p11.2) encoding the ADP-ribosylation factor-like protein 6-interacting protein 1.

Associated genes (1):
- ARL6IP1 (ARL6 interacting reticulophagy regulator 1): disease-causing germline mutation(s), PMID:24482476

Identifier: ORPHA:401780
Parent terms: is a Autosomal recessive complex spastic paraplegia
